Organism: Homo sapiens
Source: Enrichr library GWAS Catalog 2025
Set type: genes mapped to variants associated with a trait
Resource: https://www.ebi.ac.uk/gwas

Genes (31):
BMP5, BRINP3, CA1, CBLB, CDK19, CHD5, DEUP1, DIPK2A, FBXO38, FNTA, GPBP1, HDAC9, HLF, HMGCLL1, HOOK3, MICALL2, NOVA1, OR4K1, OR4K5, PLA2G4A, PLOD2, SLC22A16, SLC36A4, SRD5A2, STXBP4,
STXBP6, TFAP2A, TMOD1, UNCX, XDH, ZNF704

Set: ZINC LEVELS
